MCEMP1 (Homo sapiens): relations recorded in curated interaction databases

MCEMP1 interacts with ARL6IP1 (IntAct/BioGRID) [PMID 32296183]; ASGR1 (IntAct/BioGRID) [PMID 32296183]; ASGR2 (IntAct/BioGRID) [PMID 32296183]; ATP6V0C (IntAct/BioGRID) [PMID 32296183]; CMTM5 (IntAct/BioGRID) [PMID 32296183]; CNIH1 (IntAct/BioGRID) [PMID 32296183]; DGAT2L6 (IntAct/BioGRID) [PMID 32296183]; GUK1 (BioGRID) [PMID 33961781]; JOSD2 (IntAct/BioGRID) [PMID 26186194, 28514442, 33961781]; MALL (IntAct/BioGRID) [PMID 32296183]; PRAF2 (IntAct/BioGRID) [PMID 32296183]; RIGI (BioGRID) [PMID 32513696]; ZDHHC15 (IntAct/BioGRID) [PMID 32296183].